Transcription factor: ZBTB26 (zinc finger and BTB domain containing 26)
Organism: Homo sapiens
Source: TFLink, small- and large-scale evidence (part 3 of 4)

Targets, continued:
PEX2, SLC4A3, UBIAD1, SNTB1, ZNRF1, TARS2, PGAP2, GFUS, GUSB, ZNF420, DEPDC1, GJB2, C19orf12, SMYD5, MYL3, CRELD1, CRIP3, DCBLD1, DDX46, CAAP1, RNGTT, TBCD, FUCA1, MINPP1, RPS6KA3,
HAT1, GRPEL2, FBXO9, GSDMD, PRMT6, CLTA, RALY, DOK6, ARHGEF28, TIPE1, DMC1, RRM1, AP1M1, NPRL3, MBTPS2, GDF15, TAF11, RAB11FIP1, PARD3B, IGF2BP2, PPP3R1, GEM, CDCA5, SLC35G2, GDE1,
NKAPD1, CTCF, CCDC148, MRPS5, SLC16A13, FOSL2, FBXO30, ACTR5, PJA1, FBXO17, AKR7A2, DRD3, APOLD1, PCSK6, C6orf62, SLC6A15, PTPRM, ANKFY1, ETFBKMT, TXLNB, JAML, TMEM200B, GNL1, NPPC, ZFP91,
SH3BP4, NATD1, PLCB1, CTSV, PGBD2, AVEN, NUB1, MND1, EFL1, CD247, ARHGAP22, LCMT1, ZNF780A, COQ6, ZEB1, CALR, OTUD1, TRRAP, EDIL3, TUBB4B, MYCBP2, RPL37, NCK2, ACOT1, FBXL5,
NLRP14, PAPSS1, FAM117B, MCCC2, HIGD2B, ILDR1, EXD1, SUPT6H, ATP6V1G2, FZD1, PCNP, DYM, CPSF7, MIF, CCNC, RFT1, EPB41L4B, BTBD2, ZNF638, HABP4, CYB561D1, ZNF462, CCZ1, SNIP1, NANS,
IFT20, GTF2H3, CCDC6, MGST1, TCEA2, CDK7, ZWILCH, PTPRU, TMEM62, TMEM44, GLRX2, CPEB2, C2CD4C, ATP5F1D, TSR1, TGFA, CCDC38, CNN3, SPOP, SLC35E2B, COX11, ECHDC1, S1PR1, CSRNP3, RAP2C,
SGK1, RPS28, ZC3H11A, PPA1, IPO5, KHDC1, ZYX, TRPA1, GPR101, EXOC1, RNF40, ZNF845, PIPOX, GSDMB, TIMM29, CSPP1, DHDDS, COL4A1, ZNF19, LARGE1, MGAT4B, MOSPD1, RANBP1, ZNF710, SLC8A1,
PMEPA1, CHRD, SLC25A37, PTPRS, PRKACB, CYP1A1, ACP1, FAM219A, MPI, TIA1, DUSP22, TTR, CTIF, RBBP4, WWC1, RBCK1, PSMD12, LMNB2, GALNT14, WDR62, ZMPSTE24, SEPTIN1, NSMAF, SAMD11, MRPS23,
CIZ1, PRKCA, CLU, NF2, ERF, RUMY1, PPARG, C16orf46, STOML2, BMP8A, IKBKG, OSTM1, ZFP82, RBBP7, YBX1, KANK1, SLC40A1, ACHE, RPSA, UBQLN1, AKAP11, DAGLB, HNRNPD, BCDIN3D, TIGD2,
PGRMC2, TIGD5, VPS37A, H2AC12, WSB2, PLEKHG2, DYNLT2, NAB2, PRDM5, ST8SIA1, EEF1AKMT2, TAF3, FAM181B, CDHR3, ZNF71, ZNF555, USF2, THAP1, TET2, PTGR1, SLC1A2, ZNF696, GAD1, ARHGAP1, STX16-NPEPL1,
BPHL, ANGPTL1, XRCC5, ZNF408, DHRS7, FAM168A, SEPTIN11, CNN2, PCYOX1, ZNF589, RIPOR1, MAPK8, PIGU, YES1, HARS2, CCDC15, MFF, CHD9, CMAS, TICAM1, GALNT13, ZNF48, CLCN7, LRRC42, IRX6,
PLD6, TMEM9, CRTC1, KRCC1, ERBB2, MED20, CRTC2, IL4I1, B3GNT4, EIF4ENIF1, ZFP62, CDIPT, STARD5, PITPNM1, AKIRIN2, METAP1, EMG1, EEF1B2, AK5, CMC2, MRPS14, SCUBE3, BLOC1S4, HID1, ENPP3,
GID4, DROSHA, ZFYVE9, RASSF5, PDE10A, SRSF9, PICALM, ARFGAP3, BLCAP, TBX1, OSTF1, PRKAB1, RPL10A, LSAMP, KCNQ4, IGSF9B, MAP3K5, DNAJA3, AP1AR, ZPR1, EHD3, BMP8B, EBF4, SLC7A1, ZNF484,
ARHGEF17, FANCE, HS1BP3, CYFIP2, SUCLG2, GTF2E2, GTF3C1, TMED2, XRCC6, SIRT2, CEP68, FZD2, MOCS2, MRPL58, CCT3, CSRNP2, SH3RF2, SMIM15, TMEM123, NELFB, P2RX6, PCM1, ZNF517, RASL11A, PARL,
RAB2A, MAN2B1, KANSL1L, CYP2R1, TIGAR, BBLN, PRKCQ, COMMD9, NOL3, SPMIP6, SHPK, CIMIP6, ENC1, SNRPA1, HADHA, PANX1, GABARAP, COMMD4, PLEKHM1, STAM2, ANAPC13, ACD, RTF2, ALDH1L1, ST6GAL2,
ACIN1, KCTD18, CDYL2, FRAT2, STIP1, RBM3, KRABD3, LHFPL1, NAP1L1, TRAPPC2B, SYT14, FAM217B, HOXB13, LRRC8B, EHBP1L1, ITGA7, C5, CNOT2, ZBTB10, GAS6, HLTF, RETREG1, CCNG2, ATF6, RBFOX2,
SIKE1, PUM2, SLC38A3, ST6GALNAC5, SMAD1, MT1E, EPHA5, PABPC1, UQCC5, PIGM, CAPN12, ARHGEF4, EIF4B, AHRR, MAMSTR, TMSB4X, CAPN10, YIF1B, ATXN2, ULBP1, GFAP, KMT2D, RBM10, TMEM209, GAPDH,
USP10, SPATA20, BTBD10, GDPGP1, UNC50, GLRB, DLX2, KCNJ11, PAX6, ZNF544, TRAF1, DENND5A, FKBP9, ENTREP3, FAM182B, TOMM70, UNC13A, VPS37C, C22orf46P, GAB2, RPS7, IL1B, MTHFR, ZFP14, ROMO1,
TOR4A, MRPL14, RPL37A, SEMA4C, UBE2R2, PSMA3, RCC1, NUDCD1, CDK12, ALOX12B, NHERF1, ELOA, NFS1, ZNF525, CCDC178, NBN, SH3PXD2B, MTMR3, CTNND2, RPL8, ZBTB26, FBXL15, SMAD4, USP49, DYNC1I1,
FAAH, VRK1, G3BP2, BIVM, USP12, TRPC3, HSD11B1L, MSMO1, INVS, CH25H, LPCAT3, NAPEPLD, RBBP5, TMEM135, ALKAL2, BTG1, MMUT, OGFOD3, DUSP19, ETNK2, CXXC5, SLC29A3, FARP1, MSH5, EPC1,
NIM1K, CDK4, UBA5, RAPH1, BEX3, RAD9A, ARL4C, DENND4A, WDR36, CHST3, RBM7, SPATA2L, AP3S1, ODF2, CYP1B1, GGH, IFT38, ISCU, JOSD1, ENOX1, SLC38A6, SF3A2, JUN, ATP13A2, THOC2,
RNPEP, ZNF391, TBC1D16, STYXL1, OTOP2, PVALB, TRMT10C, ADORA2B, PDK1, PRIMA1, MGAT5B, NRXN2, UIMC1, COPS5, CA8, PKN1, ERCC4, ZNF12, TMSB15A, PDCD6IP, HMGCS2, RAB3IP, TRPM7, CENPU, CAPN7,
TMEM205, TIAL1, EFCAB6, ACSM2A, SPTBN1, SUGP2, MAPRE2, RETREG3, TBX20, VSIR, MYO1E, ZNF226, EEF1AKMT4-ECE2, ERP29, STAG1, EEF1G, IGFBP1, MIB1, SEMA4F, ADISSP, HPS4, OSBPL11, RFC1, UBB, PELI3,
CORO1C, CPLX2, CLUL1, SEMA6D, SMAD7, CYP46A1, ESRRA, IFT74, CACHD1, ESF1, OXSR1, TMEM163, ARHGAP11B, PHF3, LRFN2, INHBB, CD163L1, SNX5, ANKRD34A, SPG11, MDFIC, FBXO36, FOSB, SMDT1, APEH,
ACSL6, RAB11FIP4, KLHL32, FAM169A, ADGRV1, UROS, ELOVL1, METRNL, DDX23, YBEY, IGFBP7, TBX22, GOLT1B, BCL2L2, UNKL, COL1A1, ATPSCKMT, PPP2R5A, NUP205, MMP28, PROX1, FGF9, ADAMTS12, UNC93B1, NGRN,
PEX10, FHOD1, LHX6, BCL9, ACVR2A, XTBD1, WASHC5, PAICS, RILPL1, SEC61B, ZBTB43, HMMR, ATG13, HSPA2, PCCB, SERPINB8, PBX4, NDST3, PALS2, OLFML2B, TMEM254, FOXA1, PUSL1, PSEN2, CYP2U1,
ICE2, CTNNB1, CFAP418, ACADL, THAP4, MOXD1, CBX1, CDKL1, ADGRB3, CCNYL1, SLAIN2, DPYSL3, DSE, ZNF30, TXNRD2, CLSTN1, STAT5A, CFLAR, ABCB4, LTBP4, DNAH2, PTK2B, EIF2D, NCOA3, ST7,
TEX22, CORO7, VNN3P, ANAPC5, SLC51B, DTWD1, TRAPPC10, TADA2B, PLPP1, ARID5B, NPC2, AKR1A1, RMDN2, CHCHD10, ONECUT2, NOTCH2NLA, TRIM67, TRIO, RCOR3, CLDN14, ZNF8, GPM6A, CHAC2, PLEKHG4B, MIER2,
DOCK7, RSPH3, SMC5, SOCS3, PPP1R15A, RAB4B, NFKBID, WARS2, GANAB, MRAS, TRAF4, TTC28, PIKFYVE, TOLLIP, NMNAT3, ARFGAP2, GMNC, EPHA1, DNAJC9, UTP4, FAM47E, DMTF1, SLC35B4, ROCK2, SLC7A6,
IL11, MCM3, LSS, GSTZ1, FAM241B, SNX6, GTPBP1, NAA38, TMEM107, PNPO, ZHX2, FDPS, ALS2CL, UBA2, ERVK3-1, CDC26, RBL1, GUK1, CASC3, NLE1, ST3GAL6, NCKIPSD, C4orf46, MAP2K3, BACE1,
SOX21, HAPLN3, TPP2, AQR, TFAP2C, ANKRD33B, KEAP1, NDUFC2, ANO4, TOM1L1, RBM24, SNRPB, CLYBL, GLRX, POLR1H, PDE12, EIF4A3, HNRNPUL2-BSCL2, OGG1, CRYZL1, MCPH1, PARP4, WDR47, KIF3C, CRK,
NAA35, ADGRA1, JPT1, HCFC2, PMVK, PPP1R9A, LDLRAD4, ANKRD26, MRPL57, ZNF407, ZNF470, GAS2L3, EPB41L5, UBE2Q1, RELN, CORO1A, USP45, ATAD3C, FBN1, EIF2S1, NECAP1, RNF144B, MPZL2, DUSP18, CEMIP2,
CASK, NDUFAF1, RBMS3, TGIF1, POLR3E, DALRD3, RBM14, HEG1, TUBA1B, HSPB6, PKIB, DNAJB12, TMEM179B, CSRP1, C2orf15, KLHDC1, MELTF, RUBCNL, NREP, GRIN2B, GPN3, TGIF2, EEFSEC, PPP4C, NT5DC2,
NFKBIL1, RPS20, SERPINF1, ATP6V1A, ARMC2, SHFL, RAE1, AP1S1, PRKCB, SLC26A11, BAZ2B, SACS, NEURL4, LZTS3, UBE2H, CASP2, RFK, PPIC, ZNF774, PTP4A2, NMT2, ALDH1A2, METAP1D, SCYL1, PADI2,
FIZ1, GALNT7, SLC38A4, TRNP1, KANSL1, VCF1, SNRNP27, TSC22D3, VIPR2, GNG4, NEK6, KLHL5, SYT2, AKIRIN1, RPRD2, KCTD21, COPB2, ZNF57, IL6R, EPHA8, FASTKD1, MRPS15, XPO1, HSPB9, CRYBG1,
APOA1, SBDS, TBC1D20, RGS7BP, WASHC2A, ADIPOR1, PRKAB2, HAS3, CEP85, RBM33, NUP210, WAS, ILK, SLC4A7, STRBP, NSG2, C9orf43, THAP11, COX5A, PIP4K2A, ADGRA3, ZNF805, GALNT1, LTBP3, HIKESHI,
TMEM230, ZNF329, EIF4E1B, DENND2A, COPS6, SLC9B2, WDR87, SLC2A8, RNF111, TBL3, COL2A1, CLCC1, TNS2, OBSL1, N4BP1, SERBP1, PPIA, DSCAM, MYO6, ZNF24, C14orf119, DIMT1, APAF1, KIAA0586, TBXAS1,
ZNF248, HOXB2, DESI2, PTPRK, ESAM, ACOX1, IRAK4, SLC7A5, TMEM179, HLA-DMA, HACL2, SNAP47, LGR5, PITPNB, SNRPB2, PACRGL, GCLC, SMIM13, AMD1, ZNF155, C1orf198, LENG1, MYH10, SEC61A1, RAB4A,
TESC, RNF130, H4C1, TMX3, MTAP, TAFA4, PIM2, NEK9, RRAS2, GEMIN8, SEPTIN6, NDUFV2, PSMD4, DMTN, PLXNA2, BST2, GART, TBC1D19, FAM227B, C9orf40, CD24, CPE, AP4M1, UBTF, EXOC3,
SNAP23, SMCHD1, NUP85, PCNT, ARHGEF2, SAXO1, GGT6, ARL17A, RGS14, LEMD1, PTPN18, SOX14, E2F8, MTMR7, HS3ST3A1, PLA2G7, HDAC9, MADCAM1, BMP6, BAP1, NMRAL1, ZNF548, POLE, KIF7, RERG,
ANKS4B, MIPEP, NUP54, CCDC9, PDS5A, CGRRF1, HMCN1, SWI5, DNAJC13, GLB1, SLC16A3, EAPP, BBS4, CCN3, LYPLA1, MSH6, DYNC1LI1, SUSD3, LRRC74B, RTN4, YIF1A, PTPRH, ZMAT2, GALNT10, NEURL1B,
SLC26A6, RAB5IF, LAMA3, ITSN2, CERS6, TWSG1, GAS2, SKP2, B3GAT1, COMMD1, CDC25C, TMED3, TMEM185B, BLTP3A, SLC10A4, FOXJ3, GTF3A, ANKAR, L3MBTL3, EPPK1, ZFP36, NAB1, HYOU1, NDE1, IDI1,
ANAPC11, CMTM7, SIL1, ZC3H14, KANK3, SSBP2, DGKD, MCEE, TRAPPC4, SAE1, RPP38, SUDS3, TRPM3, PDXK, CHMP2A, EEF1E1, ELOVL2, WBP2, ABCA3, VAMP7, ADAT3, ZNF607, IER5L, ANKS1A, PSMB5,
SQSTM1, LLGL2, PSMD6, SMC6, BAZ1B, MINDY2, PLPP5, UBE2B, MTERF1, SCG3, RRP8, PXDC1, ANKRD63, PHF8, PPAT, TMEM201, PRPF18, ZNF766, TAF1B, RBL2, RORA, LDLRAP1, RBM38, ALS2, SRSF6,
ANO8, CLPTM1L, ABHD16A, CPTP, ARFRP1, LRRC10B, BEND4, ARID5A, PPP1R10, ITPK1, CEP44, VMA21, UBE2L6, SLC27A3, ANAPC16, AXDND1, STXBP5, EXOSC2, CCNG1, NPDC1, CHRNB4, APOBEC3D, ZNF404, MED14, FERMT1,
SCARB2, STIL, CKAP2L, NDUFS1, ZNF346, POU4F1, ZFR, MLYCD, EMC8, GLYCTK, RGMB, OLFM2, GLDN, YWHAE, ATP6V1H, ATP6V1G2-DDX39B, PPP2R1A, MTREX, ZFP1, PTMA, ASGR1, DRAM2, ANKEF1, ZNF598, TAB2,
TM9SF4, SLC30A4, FHL2, DNLZ, SNAPC2, POLE2, LRPPRC, NME5, EPHB4, RABL2B, SLC3A2, C3, BIN1, PAX1, PIK3R4, EOLA2, LSM4, TCTN3, TSEN34, STMN3, KLF11, PHF21A, DTYMK, CNOT6, ITSN1,
GSTM4, MPV17L2, RAB1B, ANKLE2, DPP8, FAXC, GRAMD2B, GPR137, CDC6, ITGAE, ANK3, KANTR, HSF2BP, NR1H2, LUC7L, TPK1, FHL3, GAMT, PTMS, SPAG17, AFF1, DEPDC7, SCAMP4, EFCAB7, FBL,
PKD2L2, CEACAM21, RCBTB1, DUSP16, MLF2, GPR6, MTHFD1L, PIK3AP1, FUNDC2, UFL1, SUPT16H, SIGIRR, ITGA2B, NAXD, REXO5, EEF1AKMT1, NIPSNAP2, ZNF320, WNT2B, NPR3, ZDHHC18, XKR4, JUP, PPP2R3A, ATP6V0A2,
TSSK6, MAP4K2, TCF12, POMGNT1, SNRNP25, HYKK, ZNF32, MTNR1B, DNAJC1, PYGO2, TRAK2, PATJ, LIG1, PANK3, BNIP3L, TPCN2, CISH, KPNA1, TIMM9, HHAT, ITGA3, UBA1, SORBS2, TAF4B, DSTN,
MAPKAPK2, TRIB1, CSAD, SCN8A, PPP1R14C, ANK2, SHLD3, CYP26B1, APPL2, UTP15, SGPL1, RRP9, ACVR1C, E4F1, ARAP3, TFG, PLK2, TASP1, GPR137B, BTRC, FKBP3, ABCE1, RBM34, SPRTN, VAV3,
STEAP1, DDX49, RER1, DCXR, PLCG2, NFIB, ZNF180, ARHGEF5, DUSP26, USP3, TCTN1, ERLIN1, ZNF543, ARSG, FCRLB, FGF11, DPCD, MRPS16, MTMR10, GPHRB, SH2B3, ZBTB25, CREBL2, LDHA, FASTKD4,
UMPS, PNP, TK1, ZNF326, CABLES2, TMEM182, GFPT2, DPF2, PLEKHH1, MGAT5, STON2, MED9, NTM, NDUFAF6, PTGES3, RAPGEF5, PGS1, ZNF500, KIF17, ATP5MJ, UBE2A, NUDCD2, CEMIP, MOCS1, UNC5A,
VAX2, SNCB, RPL3, CNST, TSC22D1, XKR5, CDK1, SPECC1L, PROSER3, CARMIL1, ZNF761, CARD10, BICD1, XPOT, RPL26L1, RYK, EIF4EBP1, YIPF2, CLMP, FAM135A, GLRA1, NPPB, GOLGA7, DUSP7, TXNDC15,
BCCIP, SEPTIN9, KIF23, UBE2Z, RCN2, MANBAL, CEP70, PPP3CA, DRG2, ZNF521, ELAC1, DPP9, DAP3, ZBTB18, CREB5, PXMP2, KLF5, PFDN4, ZNF746, RSRC2, EXTL1, XRCC1, RITA1, SNAI1, DTD1,
DHX40, CEP131, KCNA2, SIX5, BMS1, ANKRD17, STOM, KIF12, DCHS2, UGCG, PRORP, C22orf23, AVPI1, LFNG, MSX2, SLC25A40, DCBLD2, PNRC1, ZNF263, CLCN5, STRADB, KIAA0319L, HPF1, ZNG1B, TSLIG3B,
HUNK, STUM, PIP5KL1, RAC1, TIGD3, SDR39U1, CBX5, PPP3CC, TDG, TMEM115, TUFT1, FBXL7, CRNKL1, MARCHF9, CPT1A, GMPS, METTL4, BTBD6, TMBIM1, RPN1, SLC27A5, SHPRH, WASL, ATF4, NDST1,
ISX, RAB11B, MB21D2, ULK4, MICOS13, SPCS1, CCT6A, SYT6, HTATSF1, TCAIM, USP47, SORD, AIFM1, UQCRH, ZNF497, VSTM2L, TMEM98, BLTP3B, ZMAT3, KRT18, USP42, DUSP9, RHOT1, CPLX3, NANOS1,
NABP2, ASIC2, PDPN, PPP1R37, NHSL1, FAM120A, ARSA, SRGAP1, RASGRF2, KLF14, ZC3H7B, ARHGAP31, ZNF195, ANXA3, R3HDM4, ZYG11B, EBF2, GVQW3, EPHA4, CFAP20, HACD1, MYO1D, THOC6, BTBD9, C2CD4A,
WWOX, CCDC28A, ANO2, RMDN3, SGF29, MLF1, ELK3, MNS1, STAT2, ZNF501, ZSCAN21, DPH7, NDUFV1, FER, ZC2HC1C, PRLR, BRD3, ALKBH1, SEM1, SUGCT, POLR2D, MYOM1, RFX5, EIF2S2, MAPK8IP1,
RELA, ECPAS, NAIF1, ABCG2, HRK, TIMCC, BCLAF1, ALG1, SUSD1, MARCHF5, CDK5RAP3, SLC49A4, PIGN, KLHL7, SVIP, PPP6R2, CCM2, RAB8A, NCOA5, SLC44A4, MRPL42, ERICH6, TAF1A, NCAM1, CAPG,
TAOK1, VTA1, ZNF440, SHOX2, SH3BP2, CAMKMT, PDE11A, NISCH, ZBTB38, FMN2, SERINC2, SMTN, SH2D4A, BRPF1, DNM2, LYPD6, RWDD4, TNC, TLE6, TRUB2, RIF1, PHYKPL, SLK, SERP1, PTPRD,
KLHL18, COLEC11, HDGF, ZHX3, ERMARD, ST8SIA2, TUBB2B, NECAB1, STOX2, CDKN2B, NFXL1, RHOF, ANXA5, SRXN1, METTL23, ATP6V0A1, SRRT, SNX15, CTDSP1, PRPSAP1, CCNI, APOO, MARCHF3, HIC1, PCSK7,
UNK, BROX, GPD2, CCDC138, FAM185A, ZNF518A, AIF1L, ZCCHC7, GRIN2A, STRIP2, CPSF4L, MAEA, ZNF583, EPDR1, UTP23, EIF4E2, SOCS5, XKR9, PRDM1, SLC2A11, CCDC85C, NFKB1, SLC25A45, PCLO, KLHL20,
COMT, SLCO4A1, ZNF200, CACUL1, BMPER, SLC27A2, DYNC1LI2, GRB10, ANAPC2, SPNS1, NEUROG2, SLC35H1, CDC14B, TMED10, SERPINB1, MAPK3, ABCD3, TGIF2-RAB5IF, CELF4, DNAJC27, TMEM63A, GGCX, HS6ST1, ATG14, TMEM35B,
SORT1, FHIT, RASD1, FBXO24, RAP1A, GSS, SF3B6, SEL1L2, CNTNAP1, ILF3, PI4KA, LRRC20, SCP2, GPR68, CDK6, GINS1, ZNF318, CENPM, CCR10, ALDOA, TRIM33, CCND2, TTLL12, PRUNE2, COG1,
SLC37A1, TMC6, LRRC37B, EFR3B, DDX39B, STARD4, SCLY, CHEK2, RPLP2, RASSF1, SH3RF1, BZW2, GPM6B, ZNF536, WDR1, FBXW11, TGFBR1, ZNF594, HFE, RSL1D1, ACLY, DNTTIP2, ABTB3, SEPHS1, NLN,
FAM76A, SLC33A1, CEP152, LRATD2, RBIS, RAD51AP2, RPP30, PPM1G, SYNE1, WDR54, SOBP, STIMATE, NDUFC2-KCTD14, DLL4, DNMBP, HYAL3, SH3KBP1, ZC3H15, PLAG1, EIF5A, CISD3, TSPAN10, PTPN9, TRGV1, TPM2,
DBP, NCBP3, TPGS1, MGAT1, DLG5, MED23, OLIG1, RUNX2, NRBF2, METTL26, RYR2, RAB21, NCOA7, DUSP3, SMC2, HCN1, SEMA3G, DDX51, RETREG2, OPRM1, SASS6, PKN3, HMBS, PRMT7, D2HGDH,
SLC6A11, RCCD1, ADRM1, GPRASP3, SERPINB9, KIF18B, ZNF514, HSPG2, INTS5, PDK3, CTBS, LAMP3, HEXIM2, C1GALT1C1, CNPPD1, CDK20, MIX23, ETV6, CACTIN, SLX4IP, HOXA5, NDUFB9, CRACR2A, SPARC, APBA1,
PGAP3, ENPP5, RARS2, FBXL2, HIRIP3, PIP4K2B, TTPAL, RPS25, SRCAP, HMG20B, TRMT10B, MAT1A, CABYR, SCN5A, COXFA4, AK2, TSTD2, SCAF8, STAT5B, SNRPE, ENTPD5, ZNF697, PGP, THSD7A, PPIH,
ZNF442, MRPL11, IFT88, CFL2, FOXRED1, ADAMTS15, VCF2, PHF10, MYBL2, RPS6KL1, ARHGEF26, ZNF827, MAGOHB, NIPA2, ZBTB41, CARINH, DNAAF8, CAMKV, MTF1, JRKL, C17orf67, SEC14L1, ENO3, IQCE, COL4A4,
ICA1, ACE, NCK1, DEGS2, ZNF217, SLBP, ITIH4, NCOA2, NCLN, KPNA4, DIS3L, ITGA4, TTK, ARMC8, CPNE2, EVI5L, PRR7, IDS, TMEM60, NBPF1, MEF2C, CNOT12, CSNK1G3, FAM114A1, ATP2B1,
VANGL1, TRIM9, IL17D, PSRC1, TRIM24, MEN1, MSANTD2, BRD4, SEC61A2, ZFYVE21, PTP4A1, OPLAH, DACT1, KIF1B, LRCH3, MAP3K15, ARRDC3, OPTN, TPX2, KIF11, PAN3, PSME3IP1, KCNAB2, SELENOF, SUMO2,
VCPKMT, RAB1A, SERTAD4, ZNF385B, CCNO, AHNAK, KCNF1, ADAM11, AIG1, COQ8A, NCSTN, ZNF846, PMPCB, SDCBP, NME9, HTR5A, EML2, KIF14, PTPA, SHC4, PPID, SDC2, TMC5, LRRC28, MVD,
SMIM12, VGLL2, UTP11, TMTC4, CD300LG, FAM199X, GXYLT2, KXD1, SRFBP1, ENTPD4, CFAP298-TCP10L, ALDH2, COPA, ASPH, PRKCH, TLL1, ENDOD1, GATAD1, FOXD1, IL20RA, HYI, VARS1, MIMS1, KAZN, SLC47A1,
ZNF528, THNSL2, ACTR3C, CCNT1, C1QBP, KANK2, VARS2, APPBP2, SLC12A9, AACS, DDI2, STX2, NUDT18, FOCAD, UBE2L5, CECR2, INTS1, MEF2A, RHOG, TSLIG1, LCLAT1, NUDT4B, DCLRE1B, VWA1, REPS2,
CFAP99, ADAM15, TMEM243, MAGEF1, ZP3, FNDC4, WRNIP1, RBM4, E2F6, LSM3, PTPN4, SVBP, TMEM221, CLCN6, NAT9, RPL39, TOP2B, PRDM8, TMEM198, MLLT1, TLCD1, CCNL2, TMSB15B, NARS2, CFAP54,
BAIAP2, NEMP2, TMA16, NBL1, NSD3, ARID2, TEDC1, GRIA2, TCFL5, DMAC2L, KCTD16, STK11IP, GAREM1, ZSWIM8, ACTR8, ADGRL3, PCGF2, ARMC10, BCL7B, PFN2, IL17RA, KBTBD2, MORC4, ABCG1, TSLIG2,
HRAS, ARL2BP, HIPK1, DELE1, SCARB1, NPM1, PPP1R14B, MAP2K7, SYVN1, SLC4A2, SLC12A7, ARL2-SNX15, PCDH19, DDIAS, DMRT3, ANAPC4, CATSPERB, FRMD4B, SPCS2, CDKN2A, ARMH3, CLIC4, EGLN1, HS3ST3B1, DDR1,
ZMYM6, SSU72, UHRF2, CD81, TSHR, PTPN1, RALGAPA2, GBE1, LYRM2, MTERF3, NKAP, HCN3, FAS, KLF2, NCAPH, MT-CO3, TRIP4, PDIK1L, GLRX5, CTDNEP1, TACC2, PRSS23, MXRA7, RAB20, CENPT,
FOLH1, NDRG2, SMPD1, F8, TFCP2L1, ZAR1L, CNTRL, PIGH, ACER2, PSMG3, FAM53A, MT-ND2, RNF150, CPNE3, ALG8, ZNF593, ATP2A3, POU2F1, SNURF, HOXA1, FAM53C, MCMDC2, PDLIM7, ITPKA, TMEM184A,
ZNF3, CCT8, AKT2, HAUS2, PCNA, MLH3, GAN, DOCK6, TMEM245, ATP5MC3, ADAMTS3, NBPF12, ST6GALNAC3, FAM124A, SF3B2, DBF4, ANO6, TMEM183A, DPH5, GRIK4, GFOD2, TMEM256-PLSCR3, TSN, CDCA4, DNAAF19,
PALM3, NALF2, MRC2, METTL25B, SIK3, TKFC, POMT2, BORA, P3H4, B4GALT6, LTBP2, HAGHL, ALDH9A1, ZNF264, PARP1, TAF2, AFG2A, HS6ST3, COPS7B, NAF1, PRKAG2, TRIM56, PGAP6, FDX1, SLC35A4,
PCGF5, RNF167, ZC3H3, FAAP100, SMAP1, TSLIG3A, CES2, POLR3H, SBF2, OSBPL10, PEX6, COPS7A, AGPAT2, ZNF165, MNX1, COL4A5, SMARCD2, CHD2, NIBAN3, SNTG2, COMMD8, CCAR2, ITGA6, SMARCC2, CFAP96,
BBS5, EXT2, SETD9, SORCS1, LITAF, CCNK, PSMD7, L3MBTL4, LYNX1, CYC1, TAFA5, TLR3, GPS1, JAGN1, KCNK5, TOX, CELF1, ARID4A, TRAPPC2, TOP1, C6orf52, RRP1B, APC, PPP1R12B, PCDH9,
IKZF2, TSFM, ZNHIT6, DDX6, DCAF17, YPEL1, ATP1B3, TPM1, PPP2R2B, SEC24A, SPTY2D1, FAM171A1, RANBP9, RAG1, LIG4, PNKP, HMOX2, TPBGL, ZNF674, POM121, ZFPL1, CKAP5, ABCB6, DCHS1, WDR73,
CCSAP, CCDC137, SEPTIN2, RAD54B, FLYWCH1, MDP1, HOXB3, GJB3, ALG2, SNX13, TMEM168, TSPAN1, AP3B1, SPAG7, MAP2K5, CNBP, PUF60, ASH2L, SLC2A2, SRRD, PPP1CB, FBXO32, TENT4A, STXBP6, CNTROB,
TRMU, WDR70, MZT2A, IGFBP2, SPAST, UBAC1, KMT2C, SPON1, EEIG1, TMEM74, RHOB, PDE4DIP, CLMN, ARL1, RASA1, GRPEL1, GHRL, SLC25A5, PAQR8, TRIM52, TIGD1, GEMIN2, BBS9, FAR2, POLR3B,
CDC42EP4, EXO1, SCO2, TXLNA, EMP2, HMGN1, ATRX, UBE2F-SCLY, NTPCR, MAPK7, MACROH2A2, ITPRID2, SH2D6, ATG7, IL6ST, KPNB1, ZNF284, YIPF5, PDPK1, SLC25A10, AHSG, SLC7A7, GFI1, CTU2, NUMA1,
EIF1AD, ATP12A, PCDHA8, ZC3H12A, KIAA1328, DHX35, RELT, ZNF670-ZNF695, PIK3R3, NFAT5, ACSL1, SMIM30, NR1D1, ZNF644, IGFBP6, BRCC3, ID3, ZNF229, DHRS12, FAT1, ASXL3, SNAPIN, SBF1, BPGM, USP8,
CD276, FAM171B, NDUFA6, MYH9, CD58, GLRX3, EPOR, TSPAN33, GNRH2, PIAS2, ZNF232, ARHGAP4, C7orf25, BLOC1S2, ZNF747, ZNF582, SLC9D1, TEN1, NEUROD1, HOXC6, JAG2, RBMX2, SOCS6, FBF1, FCMR,
RFXAP, ZBTB34, NBPF15, NCAPD3, TTC39C, SDC1, PCDH8, DDIT4, ECE1, MPDU1, SLC35E2A, PSMG4, FBXO44, PTGES2, ZXDC, LMBRD1, PATZ1, NHP2, FOXN4, IPMK, HIC2, DIDO1, HBP1, NOP2, EIF3F,
DNAH7, DCAKD, NKAIN4, HMX1, ZSWIM5, GKAP1, CDH4, LDHB, REEP6, RIT1, SYCE3, STXBP1, HSF2, EPB41L3, CDK14, SMIM26, LOC102724159, FANCC, GBA1, IFT70B, USP18, KPNA3, RGSL1, ERO1A, SMARCC1,
ORMDL3, GALNT4, LNP1, NLK, VWDE, G3BP1, ZNF350, CFAP68, HILPDA, OSGIN1, RBMXL1, ROBO2, FTSJ1, LOC102724560, NR3C1, KCTD7, EOLA1, ANP32E, WDR24, ANKRD16, SP9, ZNF296, SYNE2, MYL12B, DNA2,
TRDMT1, POGLUT1, DMXL1, ZNF225, PPM1D, CA10, KANSL3, RAB29, STX7, NXPH4, PTEN, SLC30A3, PBX1, CNNM2, ETV3, ZDHHC14, HNF4G, TBC1D15, ARMC12, SRA1, SNAP91, TRIM28, ZNF205, TGFB3, MRPS31,
CABLES1, PRNP, OTUD7A, OLA1, HECW1, GPANK1, HADH, ZCRB1, GRHL1, CTNND1, RPRD1B, RMND1, SH3GL1, ARL6IP1, ELMOD1, TUBB2A, APBA2, QPCT, VASP, HSCB, SRRM1, SYCE2, STMN1, ERBIN, SHLD1,
PIMREG, PPARGC1B, TBC1D12, SFI1, EIF3D, ZNF768, SLC39A7, RAP1GAP2, WDR5, KIF21B, NOG, MAST1, LNPEP, STIM2, GAA, EIF2AK4, ZNF25, ZNF511-PRAP1, MTA3, MAP3K9, TES, HES2, NDUFB1, CSNK2B, KDSR,
HUS1, HNRNPC, CNTFR, PROM1, LYRM4, GOLPH3L, EIF3K, PHLDA1, MRPL48, PIANP, UBALD1, P2RX4, OPRL1, KATNA1, ASB4, PAQR4, NUP93, STX10, FN3K, OCA2, RPS17, PRXL2B, EP400P1, ALDH4A1, CDC37L1,
TMEM204, METRN, ACTB, AGGF1, RMND5B, CTU1, PROZ, IDUA, MPP3, APOL1, RTEL1, YTHDF2, ITPR3, SLC35E3, TOP3B, HIGD2A, GPR37L1, C2orf42, MAD2L2, LCA5L, NAA16, MMS22L, WARS1, NR5A2, METTL9,
RPL27, BBC3, CFAP43, GET1, CFAP251, PTPN2, VRTN, SH3PXD2A, OTUD5, EPHB6, CASP4, RANGAP1, TOR1B, CFDP1, GALE, MECR, ETAA1, FBXO2, TM2D3, EPC2, BPTF, MRPL16, DHX32, GAD2, BNIP2,
MFSD12, DYNLT2B, HGH1, TXNIP, PARG, SLC41A1, UBE2F, MISFA, TNIP2, TTF2, CCDC18, CEP97, EPSTI1, NSMF, ACP2, ZCCHC9, CIC, LRRCC1, SIRT1, SLC17A6, PSTPIP2, MAPK13, SLC4A8, WTIP, ARPC4-TTLL3,
RASSF3, ZEB2, ICAM1, ADGRB2, NICOL1, RWDD3, RIOK2, FBXO33, PRPSAP2, THSD1, PLLP, SSBP4, AGO2, CHEK1, CDR2, ODF2L, CALD1, TBCCD1, ARRB1, MREG, PARP16, ZNF771, USP20, VHL, ZNF286B,
ZNF704, BLOC1S5-TXNDC5, UBE4B, TRNT1, TIGD6, ANKS3, SLC39A13, JTB, ITGB2, PARP2, LDOC1, LARP1, LYZ, EPO, RPP21, ABRAXAS1, THOC7, MRFAP1L1, AGBL4, SIAE, SMC1A, RO60, GIPC1, NEK7, RPGRIP1L,
VPS16, ACTRT3, VPS26C, EEF1D, NAPB, HDAC1, KLHL42, CCDC88B, IPPK, EIF3L, TRPC4AP, CD99, TRABD2B, ILF2, SFTPC, MTERF4, PLIN5, MAP3K2, GNAZ, WDR33, SFT2D1, SUV39H1, SFRP5, CTSC, KLRG1,
BRMS1L, COMMD7, PLEKHF1, PNCK, ADPGK, CDS2, TOMM40, STK40, SH2B2, MAL2, SRSF5, TSPAN12, CNTNAP2, SRP19, KCNIP3, ANKRD10, NFYB, TEX2, CCT5, GBF1, SDHAF3, ERBB3, MCUR1, SKAP2, FGG,
KBTBD8, MIA3, KCTD3, MCU, NIT1, RAB15, ATR, SETD1B, SERHL2, SETX, A2M, ARFIP2, SDK1, SLC35D3, REXO2, TAC1, GTF2I, ERICH5, RPS6KB1, NKD1, ARID1A, DCP1A, WHRN, PRMT1, KCNK9,
ZNF675, FOXM1, CCDC12, SRSF10, CEP120, KCNMB4, RTN3, CFAP97, BAHCC1, PGM2L1, NEMF, POFUT1, NCR3LG1, GLIPR2, FSTL3, MRPL3, NDUFS6, CYB5R4, PROSER2, DNAI1, IGSF9, CASP3, KCNS3, THEM4, WASHC2C,
AZGP1, DBNDD2, ZC3H18, ORMDL1, UTP3, UGT2B4, SMC4, MRO, YEATS4, ZBTB45, RPS6KA2, DLG4, REEP3, DPP10, KPTN, NPTX1, SLC8A2, MRPS28, RABGAP1L, P2RY2, CNGA1, FAU, NDUFA10, PAFAH1B2, COQ5,
CCBE1, CTCFL, CHRDL2, SETMAR, SP3, ZNF146, ZNF354B, CDKN3, RNF41, ABCF3, MMP11, PIGT, ADAMTSL3, UBE2V1, IQANK1, ZNF488, MASP1, FLYWCH2, RNF128, EPN2, CLN3, ZSCAN25, TGFBR3, AS3MT, WNT10B,
GPC1, TEC, RALGPS1, GUCY1B1, DCAF12, DLC1, SLC1A5, CDK19, LRIG3, NCDN, SNRPD2, PTS, PIM1, ZBED6, TBC1D4, ZNF615, MRPL4, DNAJB14, HSPA1L, LIN54, MAPRE1, B2M, CDCA8, KAT14, SLC16A9,
RPA2, L3MBTL2, MCMBP, UPP2, ADGRG6, PROKR1, PDX1, SIDT1, NUDT10, PRMT5, ARL16, BOD1L1, ZNF274, GRID1, FLCN, TMEM38A, AGA, ZC3HAV1, TBP, ZNF444, GFM1, ARHGAP33, RELL2, SLC66A3, MTMR4
